Organism: Saccharomyces cerevisiae S288C
Source: Gene Ontology annotations
Aspect: biological process
Evidence codes: IBA biological aspect of ancestor; IDA direct assay; IEA electronic annotation

Genes annotated directly (3):
- AGC1 (citrin): involved in, IDA PMID:14622413; IBA; IEA
- ODC1 (mitochondrial 2-oxodicarboxylate carrier): involved in, IBA
- ODC2 (mitochondrial 2-oxodicarboxylate carrier): involved in, IBA

Further genes annotated to more specific terms (1):
AVT6

GO term: aspartate transmembrane transport
The process in which aspartate is transported across a lipid bilayer, from one side of a membrane to the other.
Identifier: GO:0015810
Parent terms: is a amino acid transmembrane transport; is a C4-dicarboxylate transport; is a acidic amino acid transport; is a nitrogen compound transport; is a carboxylic acid transmembrane transport
Child terms with annotated genes: L-aspartate transmembrane transport (4)
